Organism: Homo sapiens
Source: DSigDB
Evidence: ChEMBL activity

Targets (2):
- ESR1 (estrogen receptor 1)
- ESR2 (estrogen receptor 2)

Compound: Ici 164384
